Set: hsa-miR-548x
Species: Homo sapiens
Database: Harmonizome dataset TargetScan Predicted Nonconserved microRNA Targets
Link: http://www.targetscan.org/cgi-bin/targetscan/vert_70/targetscan.cgi?mirg=hsa-miR-548x
Set type: microRNA
Association: target gene-microRNA associations predicted using nonconserved miRNA seed sequences
Measurement: association by computational motif search

Genes (1142):
DLGAP2 SLC17A2 MPHOSPH9 NUP107 SERPINB8 C16orf46 LHX9 NSMCE3 INTS10 PPIH DMRTA1 FBXL20 CYP24A1 TLR10 HNRNPF TMEM67 DNAJC19 NANOGNB ZNRF2 TM7SF3 TCEA1 TXNIP DAZL YAF2 BMX
ARHGAP45 C4orf51 NRBP2 MED30 CCL3L1 CNST KCTD3 NUP62CL TMEM87A RUMY1 TLDC2 SP1 ADH7 NFU1 RECQL LEMD3 FOXJ1 USP13 DIMT1 ZNF610 B3GALNT2 MDFIC PSIP1 HECTD2 CCL3L3
SLC16A7 TM4SF4 NPM3 PUS7L ASNSD1 BCAR1 TMPRSS11F WEE2 PTPRK NXPE1 GAS1 TVP23C TVP23B CCZ1 KIAA0586 RBM44 CCDC102B ZNF608 TEX55 HR ANO5 ITGAE B3GAT1 DDA1 SOS2
DCP2 RIPPLY3 STIM2 KIAA1210 CCDC73 SNX31 WDR44 PRKDC CNKSR2 GUCY1B1 SMAD6 EDNRB LYSMD3 PRPF6 AGR3 PSPC1 AK9 EXOSC9 IFI16 GABPB1 SLITRK3 ABCD3 ALG10 DDX55 DCAF17
SNX14 POLR1D RUMY2 SNAI2 EMC1 DCHS2 RUMY4 GPR75-ASB3 PDE4DIP SGO1 TDRD6 ZNF518A CROT RSPO3 DCDC2 IRAK3 ZNF492 DEPDC1B DNAAF4 GOLGA5 SRSF8 TANC1 GPR160 PIK3C3 TRHDE
FARP1 ICE2 BDP1 L2HGDH ANKRD28 CCDC121 RAI14 VCPIP1 BEST4 TXNRD3 TOR1AIP2 ASB3 CWC25 GPR37 ZIC2 MDC1 PDE4D PTCH2 SERPINB7 AZIN1 MIR646HG ACTR3B ANAPC1 ZNF519 KNTC1
PLCL2 TSLIG2 PTH2R EPG5 FBXO43 WBP4 SNW1 ZNF423 SNAPC1 WDR5 TMED2 DNMT1 CALHM2 TSLP CASP12 DNA2 DNAH14 OXGR1 PTPRZ1 MRPL44 BANK1 SUFU SLC68A1 RIOX2 SP100
SLITRK4 COL5A1 AGBL3 PIAS2 SCLT1 DPH6 SPINT2 SMARCB1 KRTAP4-3 CILK1 WHAMM SLC22A3 ABCA5 RNF139 AFF1 ABI3BP COL15A1 PCGF3 UBE2Z HENMT1 COA5 FBLN2 BORCS5 FRA10AC1 CARTPT
ASPH LINC02860 LUC7L3 SBNO1 ACVR1C FAM177A1 LNX1 FUCA2 RFT1 LRGUK SRR LSM14A HDX SLC35D1 OAS3 PCDHB12 AGK PPIL2 SLC9A1 CFTR ZNF860 PABPC5 ALG10B LAMTOR3 PPP2R2B
GTF2B FAM220A FMO5 YIPF4 NIN BPNT1 SLITRK2 CALU DCX JARID2 EPOR ZNF750 CFAP61 DENND1B MAPK6 ENTPD2 VHL AGGF1 KLF5 SCFD2 CHFR RFX8 RSBN1 ALDH18A1 UBE2D1
TRDMT1 FNIP1 C5orf15 PDGFRL AGO2 AK4 DDX4 TMX2 ABCD4 NDUFAF7 SYNRG CCNC SKIC3 HMGB1 KIF18A PADI4 POLR1F RIOK1 FAM171B SNX16 BMERB1 ZNF568 DHX32 FBXL17 MMP20
U2SURP RPGR ATP8B1 ZNF236 CRYL1 GIMAP1 DLD CCL3 ZBTB40 CRISP1 C17orf58 JRKL PALM2AKAP2 SIK1 ZNF507 NKAPL SIX6 GGCX ZNF326 NEMP1 RBBP8 MLLT3 ZNF280D UNG HPRT1
IL4 MTFMT ZNF20 SERBP1 PPM1B C15orf40 TNPO1 STYX PRPF38A HSPA9 DHFR TBC1D32 SATB2 PRRC1 MRTFB CIP2A BTG2 PDSS1 ADAM17 ACTN2 TRIM5 DPH7 ERO1A OSTM1 PENK
ROCK2 HACE1 CTXN3 ZNF333 KIAA0753 ZDHHC21 RASGRP1 PROSER2 TMEM50A ADAM9 KLRG1 RNF111 CTCFL GAL3ST1 HS3ST3A1 FBXL5 LY75 TAF2 MMP8 SLCO5A1 ARL6IP5 NUP133 VPS37A ADAM28 BANF1
NUDT21 YEATS4 EFR3A REDIC1 RAC1 RNF138 LINC02915 ACTR6 NAPG AOX1 KCNMB2 MEF2C DSG3 OSBPL3 MATR3 SOX11 ERBB2 ACOT2 TENT2 SUB1 CLGN CBFB SPDYA GSR ZFP1
ZNF460 PGRMC1 SMC6 IQGAP2 L3MBTL3 ZNF322P1 BLM NOC3L ZNF529 PHF20L1 ITGAV SELENOF PLAC8L1 EAF1 N4BP2L2 MOB4 BLOC1S6 IBSP CDPF1 DLX3 STRA6 KBTBD4 RAD54B ZYG11A MAP2
TBX2 CFAP65 TEX15 PROK2 IL1B FCHO2 C2CD4B HSPE1-MOB4 WDR43 TLL1 CNOT12 LAPTM4A CXCR4 ARL4A KLHL9 ADCY7 GABRB3 RFX3 ABCG2 ZNF678 RELCH GSK3B ZBTB1 CD86 TXK
POFUT1 FAM81A MAP3K2 ANK3 NMUR2 RRP15 PARP12 RPS6KA6 B3GALT2 FGFR2 CXCL8 CRIM1 EML2 GPR137B COLGALT1 IRAK2 GPR155 TMTC4 CD163 PLIN2 EXOG MLLT11 ARV1 ABCC5 WDR37
LCA5 BBS5 UTP23 ARF1 TBL1X FYB1 LRIT3 DMXL2 TSPO CCDC125 GOLPH3 PM20D2 FYTTD1 SLC18B1 LEKR1 CNOT11 OCLM PRELID3B FSAF1 PHF14 ST6GALNAC3 VPS13C ENO4 SERPINB1 SERPINB2
SPATA13 USP9Y RIMKLB AGMO RTL9 HIGD2A CRHBP SMIM13 RBM24 TSR1 SLC4A7 MKNK2 TTC14 ALKBH8 SUCNR1 RANBP3L KRT222 TP53BP2 RGS13 SWAP70 DNAJB14 PWWP2A ATP6V0A2 ZNF367 FAM174B
WDR76 MCTP1 UTP11 CSF3R LIMS1 DCAF8L1 ATL2 FAN1 SQLE IL33 EYA1 CEP41 ST8SIA4 DCLRE1B NWD2 ABCA1 CFLAR FAM216B RUVBL1 PKN2 WSB1 ETNK1 PIGP G2E3 ZSCAN23
HERPUD1 DTX3L SLC15A2 ZNF107 TKTL1 CDKN2B CNTNAP3 ZNF469 ZNF200 SERP1 KDELR3 SIX4 MTRF1L HNF4G AKAP5 STAM ZBTB18 ZNF772 HACD1 ZNF23 COG6 SART3 GJD3 AASDHPPT IDS
CEP57L1 PABPC1L2A FRY CSF1 STRN3 ZMYM4 S1PR3 HEY1 BZW1 WDR83OS ITGA4 HOXA10 FCER1A ADAM12 IFT70A SNRPD1 CKMT2 BBOX1 IGSF5 FGFR1OP2 ZNF33B ZNF140 DSC2 RRH FTH1
PIK3IP1 ATOSA AKIRIN1 DAZ3 DAZ2 DAZ1 DAZ4 DEK RASGEF1A B4GALT4 RPIA ZFP69 NAP1L1 FZD1 ZNF382 LPAR4 SUN2 DLG3 DUT NDFIP1 FLCN CDC14A KLHL20 SGMS1 SOST
CYP17A1 DZIP1 FBXL4 RPL31 GRPR DENND4C PTGS2 TRUB1 SMC1B HAS3 LMBR1 IMP3 DRAM2 PEX19 ZNF814 PRMT3 TRIM33 LMAN1 XKRYP7 NR3C2 S100PBP CPPED1 DZANK1 VPS4B MICAL3
ZNF845 ELAVL1 GTF3C3 CCDC81 SLC25A16 EID1 GSS THOC3 PNPLA4 RBMS3 CLVS1 ANAPC16 SHPRH XKRY LIFR PELI2 ITGAD PDK1 SORBS2 ADSS2 FAM76A USP9X PPA2 KRIT1 DYNLT3
SYNPO2 PTPN21 DAAM1 COPS3 RBAK ATP6V1E2 PLGRKT KLHL42 JAK2 FHDC1 CERKL CHAC2 SEC22A ACTR10 PARG UBR7 RGPD5 NFXL1 MYNN ANGPTL5 CLASP2 KAT2B PIEZO1 ANXA2R FAT4
SLC10A4 SPAG8 ARHGEF26 IL6R NMNAT1 LGR4 GCC2 CR2 RGPD4 BHLHE40 LCOR HERPUD2 CYP1B1 ANKRD10 GFI1 CDC42 ARHGAP32 HECTD1 FAM3C PDLIM2 CDNF DCAF4L2 ISM1 RFK SPOCK3
SLCO3A1 GPR75 TMEM14A KLF11 RAB4A PEX1 PCDHB15 NAGPA ESM1 AGT BNIP5 UACA GUCY1A1 ZNF607 USP47 ANO6 SLC9D1 SEC62 PTPDC1 CTDSPL2 HPS3 NHLH2 GBP6 BTBD1 IFT81
ADGRL4 THRB GATAD1 FXR1 GADD45A ZNF33A CAPZA2 OCIAD2 SOD2 XG PROSER1 SLC6A14 ZNF626 RIMS1 PHF21A DLL1 RAD51AP1 RPGRIP1L ZNF704 RAB40B PNN EREG KASH5 IMPACT SSU72
MMD LRRFIP1 ROM1 F13A1 NUF2 FAM227A PDGFD CCNY ST18 WARS2 ARL4D MICU3 ANKH STEAP4 GTPBP3 CWC15 RGPD6 RGPD8 TRA2A SLCO4C1 FBXO8 LRRC2 SEC61B ARHGAP39 ALS2
OSBPL8 PACS2 RNF169 SLU7 PCDHB2 OSBP NUP50 MN1 SLC5A7 SPOCK1 ARAP2 ABCC9 PLEKHG1 FAM153B THUMPD1 THUMPD3 SMARCA5 TMEM236 ZNF639 STXBP3 BTBD8 SMCHD1 PDE1A MRS2 CEMIP2
SLC9A9 ARHGEF39 PRR16 PTN FAM217B ARHGAP18 PBRM1 GDF6 OSTC UXS1 ASB9 C3orf38 JADE3 OTOR LDB1 BMPR1B ITGA2 SRD5A2 FUBP1 PCNX1 ATP7B ADCY9 EDC3 CBLL1 ATP10D
UBA5 NFKBIZ TP63 PROS1 DCTN6 MAP4 LMOD2 MTPAP SCD RB1 PLA2R1 DACT1 CLPX KPNA4 SEC22C DNAI4 FUT1 USP37 TRPM1 SMG1 SYS1 PGM2 CKAP2L UPF3B SESN1
RDH16 ZNF480 ZNF483 OSBPL10 IKZF2 DIO1 BIRC2 KLHL28 DDOST HYCC1 PARP16 GFPT1 HAUS6 TNFAIP3 SEMA5A ZNF233 MID2 WASF3 HEXIM1 SLC16A6 WTAP CRISP2 ANKRD22 KLHL32 IL36B
RPS16 RIMOC1 LYSMD2 ARHGAP6 B4GALT6 TCF24 NFATC3 PPM1K CREBRF ERCC6L2 ZNF680 TYW3 XKR6 SCP2 VASP PAN3 VGLL3 BCCIP CLDN11 FKBP5 GIPC2 COL14A1 SPART FOXF1 KCTD16
PABIR2 RFPL4B LSM8 RYK MRI1 PCDH15 CHSY1 OGT PRMT2 TNFRSF21 POLR3F LHFPL3 DDX60 CLEC7A KRT12 BOLL TRIM21 AK2 AMER2 PURG TFAM BNIP3L SREK1IP1 PRKAR1A LARP1B
DNAJB7 MMACHC GALNT3 SLC25A21 RIOK2 CATSPERT FAM161A CCDC71L SDK1 MTNAP1 HYDIN ZNF552 TNFSF10 SLC30A8 HP1BP3 TCHP ZNF587B EMSY LHFPL6 KIAA1586 BNIP2 ARHGEF3 PLEK PRTFDC1 GTF2IRD2B
RCOR3 KHDRBS3 TARS1 SRI AKAP7 GTF2H2C_2 TMEM229A STAR MAGEB1 AGA ZNF577 ARID4A ZNF25 ZNF24 ADPRH TNPO3 TTC7A GPSM1 BZW2 GORAB RALGAPB PHACTR2 SRD5A1 DKK1 OSR1
CFAP418 RASL11B SPATA9 RELA GLO1 SORCS1 STAMBP TMSB4Y TMEM50B HMGCS2 TBC1D19 TBC1D13 C2orf15 ARHGAP21 EDIL3 VCF1 C8orf58 CCDC3 MANEA MME PAIP2 GTPBP10 CD109 CD38 ZFR
ACADL DGKB FOCAD CREB1 EIF1AY EVI5 BMP3 ADH5 PARD6G BCHE TJP2 ZNF615 SLC5A12 MYEF2 LRRC58 SGPP1 TERT TTC39B GAN THAP2 ADAMTS3 DOP1A RYR3 ZNF322 PLPPR4
BCAP29 ZDBF2 CAPN14 TVP23A PRKCI SLC45A2 ARFIP1 LRRC70 ASZ1 DUSP18 PKHD1 CYB5D1 MAGI1 DOK6 ARMC2 SHROOM3 USP48 GTF2IRD2 TIA1 EIF4B BEX5 ZNF304 ABI1 N4BP2L1 TRIM2
FANCC HOXA4 FCRL2 IGSF9 SCN9A PMAIP1 MAPKAPK2 FOS PARD3 HTR1F TMEM209 KRAS UGT8 ZNF620 OTUD7B KLHL4 ZNF706 MORC4 MRPL47 UNC119B ZKSCAN2 ARL15 SKP1 DDX6 CLCA2
PARP1 RCC2 ISX IFT54 RP2 EPPK1 POLI GRM3 EIF2S3 SETD6 LYPLA1 SP4 RNF114 MRPL20 CMTR2 LRRC66 CAAP1 ZBTB39 LATS1 MDM2 ERP44 TPM3 TMEM71 USP53 B3GALT1
OTUD6B FHL5 MED13 PAX3 TES TIAM2 ATG12 ANKRD18A IL5RA EGFL8 IMPA1 SLC26A7 SLC5A8 ZCCHC7 RBM11 NFE2L2 GOLGA4 RIT1 TMEM144 ELAC1 GOSR1 ARL5A WDR33 IRF4 DRC4
UBLCP1 MCF2L2 CAPRIN1 NLN ZNF682 CNTN3 TBC1D9 FRMD4B ATP4B MFSD1 TNFSF8 CHUK RSU1 ADGRG7 DPY19L4 FKBP7 BTBD7
